Reactome Pathways 2024
Organism: Homo sapiens
Source: Enrichr
Each entry lists genes taking part in a curated pathway.

Diseases Of Base Excision Repair: MUTYH, NEIL1, NEIL3, NTHL1, OGG1
Diseases Of Mismatch Repair (MMR): MLH1, MSH2, MSH3, MSH6, PMS2
PTK6 Expression: EPAS1 (HIF2A), HIF1A, NR3C1, PELP1, PTK6
Disinhibition Of SNARE Formation: PRKCA, PRKCB, PRKCG, STX4, STXBP3
Dopamine Receptors: DRD1, DRD2, DRD3, DRD4, DRD5
Drug-mediated Inhibition Of CDK4 CDK6 Activity: CCND1, CCND2, CCND3, CDK4, CDK6
Electric Transmission Across Gap Junctions: GJA10, GJC1, GJD2, PANX1, PANX2
Enhanced Binding Of GP1BA Variant To VWF Multimer Collagen: COL1A1, COL1A2, GP1BA, GP1BB, GP5, GP9, VWF
Epithelial-Mesenchymal Transition (EMT) During Gastrulation: CDH1, CLDN7, EOMES, FGFR1, OCLN, SNAI1, TBXT
Erythrocytes Take Up Oxygen And Release Carbon Dioxide: AQP1, CA1, CA2, CA4, HBA1, HBB, RHAG, SLC4A1
Erythropoietin Activates Phospholipase C Gamma (PLCG): EPO, EPOR, IRS2, JAK2, LYN, PLCG1, PLCG2
Erythropoietin Activates STAT5: EPO, EPOR, IRS2, JAK2, LYN, STAT5A, STAT5B
Estrogen Biosynthesis: AKR1B15, CYP19A1, HSD17B1, HSD17B11, HSD17B14, HSD17B2
Estrogen-stimulated Signaling Through PRKCZ: HRAS, KRAS, MAPK1, NRAS, PDPK1, PRKCZ
Extrinsic Pathway Of Fibrin Clot Formation: F10, F7, F9, TF, TFPI
FGFR1b Ligand Binding And Activation: FGF1, FGF10, FGF2, FGF22, FGF3, FGFR1, GIPC1, TGFBR3
FGFR3b Ligand Binding And Activation: FGF1, FGF17, FGF18, FGF20, FGF8, FGF9, FGFR3
FLT3 Signaling By CBL Mutants: CBL, FLT3, FLT3LG, RPS27A, UBA52, UBB, UBC
FLT3 Signaling Through SRC Family Kinases: FLT3, FLT3LG, FYN, HCK, LCK, SYK
Fatty Acids Bound To GPR40 (FFAR1) Regulate Insulin Secretion: FFAR1, GNA11, GNA14, GNA15, GNAQ, PLCB1, PLCB2, PLCB3
Fibronectin Matrix Formation: CEACAM1, CEACAM6, CEACAM8, FN1, ITGA5, ITGB1
Ficolins Bind To Repetitive Carbohydrate Structures On The Target Cell Surface: FCN1, FCN2, FCN3, MASP1, MASP2
Formation Of Intermediate Mesoderm: BMP4, FGF2, FOXC1, FOXC2, LHX1, OSR1, PAX2, PAX8
Formation Of Lateral Plate Mesoderm: BMP4, FOXF1, GATA4, IHH, SHH
Formation Of The Active Cofactor, UDP-glucuronate: SLC35D1, SLC35D2, UGDH, UGP2, UXS1
Formation Of Xylulose-5-Phosphate: AKR1A1, CRYL1, DCXR, SORD, XYLB
Free Fatty Acid Receptors: FFAR1, FFAR2, FFAR3, FFAR4, GPR31
Fructose Catabolism: ALDH1A1, ALDOB, GLYCTK, KHK, TKFC
Fructose Metabolism: AKR1B1, ALDH1A1, ALDOB, GLYCTK, KHK, SORD, TKFC
Fusion And Uncoating Of The Influenza Virion: HA, M, XK, PNP, NS, BLOC1S6, PBRM1, PB2
Fusion Of The Influenza Virion To The Host Cell Endosome: HA, M, XK, PNP, NS, BLOC1S6, PBRM1, PB2
G2 Phase: CCNA1, CCNA2, CDK2, E2F1, E2F3
G2 M DNA Replication Checkpoint: CCNB1, CCNB2, CDK1, PKMYT1, WEE1
GDP-fucose Biosynthesis: FCSK, FPGT, FUOM, GFUS, GMDS, SLC35C1
GRB7 Events In ERBB2 Signaling: ERBB2, ERBB3, GRB7, NRG1, NRG2
Defective F9 Activation: F11, F9, GP1BA, GP1BB, GP5, GP9
Regulation Of Cytoskeletal Remodeling And Cell Spreading By IPP Complex Components: ACTN1, ARHGEF6, LIMS1, PARVA, PARVB, PXN, RSU1, TESK1
Glycerophospholipid Catabolism: ENPP6, GDE1, GDPD1, GDPD3, GDPD5, PNPLA6, PNPLA7
Glycine Degradation: AMT, DLD, DLST, GCSH, GLDC, KGD4, OGDH
Glycosphingolipid Transport: ARF1, CLN3, CPTP, ESYT1, ESYT2, ESYT3, GLTP, PLEKHA8
